Organism: Mus musculus
Source: miEAA, GO Annotations indirect mature

microRNAs (72):
mmu-miR-466i-3p, mmu-miR-466n-5p, mmu-miR-344e-3p, mmu-miR-466k, mmu-miR-369-3p, mmu-miR-466e-3p, mmu-miR-669m-5p, mmu-miR-466l-5p, mmu-miR-30e-5p, mmu-miR-466d-5p, mmu-miR-23a-5p, mmu-miR-696, mmu-miR-669m-3p, mmu-miR-466e-5p, mmu-miR-26a-5p, mmu-miR-19a-3p, mmu-miR-216a-5p, mmu-miR-301a-3p, mmu-miR-3473a, mmu-miR-148a-3p, mmu-miR-568, mmu-miR-466n-3p, mmu-miR-466q, mmu-miR-466d-3p, mmu-miR-19b-3p,
mmu-miR-144-3p, mmu-miR-297a-5p, mmu-miR-1958, mmu-miR-3086-3p, mmu-miR-7b-5p, mmu-miR-466f-5p, mmu-miR-217-5p, mmu-miR-7a-5p, mmu-miR-214-3p, mmu-miR-344d-3p, mmu-miR-486a-5p, mmu-miR-9-5p, mmu-miR-466a-5p, mmu-miR-466p-5p, mmu-miR-18a-5p, mmu-miR-362-5p, mmu-miR-1981-5p, mmu-miR-466a-3p, mmu-miR-687, mmu-miR-1971, mmu-miR-5125, mmu-miR-466h-5p, mmu-miR-301b-3p, mmu-miR-467g, mmu-miR-3110-5p,
mmu-miR-21a-5p, mmu-miR-669f-3p, mmu-miR-741-3p, mmu-miR-410-3p, mmu-miR-26b-5p, mmu-miR-365-3p, mmu-miR-335-3p, mmu-miR-499-5p, mmu-miR-374b-5p, mmu-miR-20a-5p, mmu-miR-1187, mmu-miR-466j, mmu-miR-15a-5p, mmu-miR-466m-5p, mmu-miR-3471, mmu-miR-466i-5p, mmu-miR-17-5p, mmu-miR-152-3p, mmu-miR-205-5p, mmu-miR-218-5p, mmu-miR-494-3p, mmu-miR-297b-3p

microRNA set: central nervous system neuron axonogenesis (GO:0021955)
